Organism: Mus musculus
Source: Rat Genome Database disease ontology annotations
Evidence codes: IAGP association of genotype and phenotype; ISO sequence orthology

Genes annotated directly (5):
- Hgsnat (heparan-alpha-glucosaminide N-acetyltransferase): ISO from ClinVar PMID:18024218
- Hyal1 (hyaluronoglucosaminidase 1): ISO PMID:10339581
- Arsg (arylsulfatase G): IAGP from MouseDO
- Naglu (alpha-N-acetylglucosaminidase (Sanfilippo disease IIIB)): ISO from ClinVar PMID:10094189
- Gusb (glucuronidase, beta): disease progression, ISO PMID:2879381

Further genes annotated to more specific terms (21):
- Acan (aggrecan)
- Adamts5 (ADAM metallopeptidase with thrombospondin type 1 motif 5)
- Arsb (arylsulfatase B)
- Arsk (arylsulfatase K)
- Ccl11 (C-C motif chemokine ligand 11)
- Coasy (Coenzyme A synthase)
- Col27a1 (collagen, type XXVII, alpha 1)
- Galns (galactosamine (N-acetyl)-6-sulfatase)
- Glb1 (galactosidase, beta 1)
- Gnptab (N-acetylglucosamine-1-phosphate transferase, alpha and beta subunits)
- Gns (glucosamine (N-acetyl)-6-sulfatase)
- Ids (iduronate 2-sulfatase)
- Idua (iduronidase, alpha-L)
- Mok (MOK protein kinase)
- Pak3 (p21 (RAC1) activated kinase 3)
- Pitx1 (paired-like homeodomain transcription factor 1)
- Sgsh (N-sulfoglucosamine sulfohydrolase (sulfamidase))
- Tnf (tumor necrosis factor)
- Tnfsf11 (tumor necrosis factor (ligand) superfamily, member 11)
- Trpv4 (transient receptor potential cation channel, subfamily V, member 4)
- Vps33a (VPS33A CORVET/HOPS core subunit)

Disease: mucopolysaccharidosis
A lysosomal storage disease that involves the accumulation of glycosaminoglycans in the tissues and their excretion in the urine.
Identifier: DOID:12798
Synonyms: mucopolysaccharidoses
Parent terms: is a carbohydrate metabolic disorder; is a mucinoses; is a lysosomal storage disease
Child terms with annotated genes: mucopolysaccharidosis IX (1); mucopolysaccharidosis X (1); mucopolysaccharidosis II (2); mucopolysaccharidosis VI (5); mucopolysaccharidosis III (8); mucopolysaccharidosis I (10); mucopolysaccharidosis type VII (1); mucopolysaccharidosis IV (3); Mucopolysaccharidosis-Plus Syndrome (1)
